systemic juvenile rheumatoid arthritis
Drosophila melanogaster, Alliance of Genome Resources disease annotations

A rheumatoid arthritis that involves an autoimmune disease onset in children under 16 which attacks the healthy cells and tissue of located in joint.

Identifier: DOID:676
Synonyms: juvenile arthritis; JUVENILE ARTHRITIS DUE TO DEFECT IN LACC1; Juvenile-Onset Still's Disease; Juvenile Onset Still Disease; juvenile rheumatoid arthritis; Still's disease
Parent terms: is a rheumatoid arthritis
Evidence codes: IEA electronic annotation

Associated genes (13):
- CG34355 (uncharacterized protein): marker via orthology, IEA based on THBD (Hsa)
- fw (furrowed): marker via orthology, IEA based on SELP (Hsa)
- GstT1 (Glutathione S transferase T1): implicated via orthology, IEA based on GSTT1 (Hsa)
- GstT2 (Glutathione S transferase T2): implicated via orthology, IEA based on GSTT1 (Hsa)
- GstT3 (Glutathione S transferase T3): implicated via orthology, IEA based on GSTT1 (Hsa)
- GstT4 (Glutathione S transferase T4): implicated via orthology, IEA based on GSTT1 (Hsa)
- Hsp60A (Heat shock protein 60A): marker via orthology, IEA based on HSPD1 (Hsa)
- Hsp60B (Heat shock protein 60B): marker via orthology, IEA based on HSPD1 (Hsa)
- Hsp60C (Heat shock protein 60C): marker via orthology, IEA based on HSPD1 (Hsa)
- Hsp60D (Heat shock protein 60D): marker via orthology, IEA based on HSPD1 (Hsa)
- knk (knickkopf): marker via orthology, IEA based on THBD (Hsa)
- Mvl (Malvolio): implicated via orthology, IEA based on SLC11A1 (Hsa)
- Prestin (prestin): implicated via orthology, IEA based on SLC26A2 (Hsa)
